Organism: Candida albicans SC5314
Source: Gene Ontology annotations
Aspect: biological process
Evidence codes: IBA biological aspect of ancestor

Genes annotated directly (2):
- RMP1 (Rmp1p): involved in, IBA
- SPB1 (27S pre-rRNA (guanosine2922-2'-O)-methyltransferase): involved in, IBA

Further genes annotated to more specific terms (17):
- CAALFM_C502070CA (RNA-binding ATPase activator)
- CAALFM_C209160WA (exosome non-catalytic core subunit)
- RRS1 (Rrs1p)
- CAALFM_C104040CA (RNA-binding RNA processing protein)
- CAALFM_C302840WA (RNA-binding protein)
- RRP6 (exosome nuclease subunit)
- CAALFM_CR06450WA (polynucleotide 5'-hydroxyl-kinase)
- CAALFM_CR03200CA (ribonuclease P/MRP protein subunit)
- RCL1 (rRNA-processing endoribonuclease)
- RPS21B (40S ribosomal protein eS21)
- RRP42 (exosome non-catalytic core subunit)
- RPP1 (RNA-binding RNA processing protein)
- RPL37B (60S ribosomal protein eL37)
- CAALFM_C106540CA (exosome non-catalytic core subunit)
- CAALFM_C302350WA (uncharacterized protein)
- CAALFM_C101160CA (exosome non-catalytic core subunit)
- CAALFM_C403740WA (exosome non-catalytic core subunit)

GO term: maturation of 5.8S rRNA from tricistronic rRNA transcript (SSU-rRNA, 5.8S rRNA, LSU-rRNA)
Any process involved in the maturation of an rRNA molecule originally produced as part of a tricistronic rRNA transcript that contained the Small SubUnit (SSU) rRNA, the 5.8S rRNA, and the Large SubUnit (LSU) rRNA, in that order, from 5' to 3' along the primary transcript.
Identifier: GO:0000466
Parent terms: is a maturation of 5.8S rRNA
Child terms with annotated genes: endonucleolytic cleavage in ITS1 to separate SSU-rRNA from 5.8S rRNA and LSU-rRNA from tricistronic rRNA transcript (SSU-rRNA, 5.8S rRNA, LSU-rRNA) (9); cleavage in ITS2 between 5.8S rRNA and LSU-rRNA of tricistronic rRNA transcript (SSU-rRNA, 5.8S rRNA, LSU-rRNA) (2); exonucleolytic trimming to generate mature 3'-end of 5.8S rRNA from tricistronic rRNA transcript (SSU-rRNA, 5.8S rRNA, LSU-rRNA) (6)
